megalencephalic leukoencephalopathy with subcortical cysts
Saccharomyces cerevisiae S288C, Alliance of Genome Resources disease annotations

A leukodystorphy characterized by infantile-onset macrocephaly, often with mild neurologic signs at presentation (such as mild motor delay), which worse with time, leading to poor ambulation, falls, ataxia, spasticity, increasing seizures and cognitive decline.

Identifier: DOID:0080315
Synonyms: infantile leukoencephalopathy and megalencephaly; leukoencephalopathy with swelling and a discrepantly mild course; leukoencephalopathy with swelling and cysts; LVM; megalencephalic leukodystrophy megalencephaly-cystic leukodystorphy syndrome; megalencephaly-cystic leukodystrophy
Parent terms: is a leukodystrophy; is a Cysts; is a Hereditary Central Nervous System Demyelinating Diseases
Evidence codes: IEA electronic annotation

Associated genes (1):
- AQY1 (Aqy1p): implicated via orthology, IEA based on AQP4 (Hsa)
